# Usher syndrome type 1B

Organism: Rattus norvegicus
Source: Rat Genome Database disease ontology annotations
Evidence codes: IAGP association of genotype and phenotype; ISO sequence orthology

An Usher syndrome type 1 that has material basis in homozygous or compound heterozygous mutation in the MYO7A gene on chromosome 11q13.

Genes annotated directly (2):
- Ush1c (USH1 protein network component harmonin): ISO from CTD
- Myo7a (myosin VIIA): IAGP PMID:15965244; ISO from CTD; ISO from OMIM; 4 more | treatment, ISO PMID:23991031

Identifier: DOID:0070655
Synonyms: USH1B; Usher syndrome type IB
Parent terms: is a Usher syndrome type 1
